PDE sheath cell
Caenorhabditis elegans, WormBase anatomy annotations

posterior deirid sheath cell.

Identifier: WBbt:0008415
Parent terms: is a neuronal sheath cell
Child terms with annotated genes: PDEshR (3); PDEshL (201)

Genes expressed here: enriched, WBPaper00061340 (298):
F21A3.3, vab-3, cutl-16, C01G10.15, ceh-43, C32B5.6, cyp-33A1, C24H10.3, D1046.16, Y40A1A.3, magu-2, C01G10.4, F21D5.9, cutl-21, inx-12, nrfl-1, hil-7, col-98, coh-1, cutl-23, Y110A2AL.4, magu-3, Y43F4A.1, hrg-1, nssp-35,
R03H10.2, fah-1, inx-13, elt-6, sox-2, R07D5.2, F59F5.7, skat-1, magi-1, acl-11, F13E9.11, ethe-1, C32B5.18, ddo-3, C02F12.8, mdss-1, ptr-15, F57F5.3, T10B10.8, cutl-3, hlh-16, ceh-8, T23B3.2, bah-1, F23F1.4,
tth-1, C13G3.1, Y65A5A.1, Y105C5A.1268, T04F8.9, aat-3, aqp-2, vab-1, spig-17, Y22D7AL.6, R12C12.5, lpr-3, egl-38, lat-1, nrf-6, lpr-6, par-1, dis-3, fbxb-2, F53A2.1, chtl-1, F36A2.10, lir-1, inx-5, dre-1,
dap-1, pros-1, kvs-2, let-413, F32D1.3, nlg-1, T01D3.3, gpx-3, nsy-4, Y38H6A.5, bam-2, mls-2, gln-6, lin-26, Y51A2D.21, ntl-2.2, C33D9.6, cpg-20, ceh-31, lim-7, K02E10.6, nhr-25, cyp-43A1, Y105E8A.1, C14A4.13,
C14H10.2, T02G5.14, F59B2.8, nhr-11, lin-33, lit-1, ver-3, F49C5.12, cdh-3, pdi-2, Y52B11A.12, F15B9.11, ten-1, ztf-29, C29F7.3, atn-1, cpn-1, ZC443.4, cal-5, ced-6, vav-1, hmbx-1, lgl-1, myrf-1, flp-15,
F56C11.5, F59E11.7, spi-1, hhat-2, bed-3, fbxb-101, C17G1.5, cutl-29, C09F12.2, C11H1.7, chdp-1, exc-7, col-150, K08E5.5, gly-6, Y41D4A.3, set-15, dep-1, F58H1.5, uig-1, cutl-20, shn-1, zmp-5, F35D2.3, C06E7.4,
cdh-1, gadr-5, igcm-1, mec-8, ZK856.7, C46H3.2, igcm-3, cutl-24, C07A9.13, T09B9.1, fkb-7, peb-1, dlg-1, F48G7.4, C07G1.15, Y71A12B.15, B0198.3, F48C5.2, prkl-1, hot-6, B0353.1, gtnt-51, T03D8.6, skpo-3, egl-26,
phlp-2, Y11D7A.3, nhr-35, memo-1, clc-7, skr-21, C54D10.10, gfi-2, cyk-1, mab-31, Y51A2A.16, idpp-15, slt-1, mex-3, nhr-221, F34H10.3, cutl-28, sym-2, aqp-6, clec-266, Y37A1A.4, egl-1, blmp-1, nape-2, ifbp-1,
txbp-3, cutl-9, Y50D7A.10, zig-10, ras-1, C07A9.5, R05G6.10, ZC449.5, fbxo-11.2, clc-2, B0395.3, C05D9.4, T02E1.8, sax-3, C33D9.13, lin-42, tol-1, T19A6.1, egl-18, srx-76, fbxc-40, fkh-6, rig-4, ptr-9, T04G9.4,
C47F8.1, R11G1.7, kel-8, C48B4.13, K12G11.6, fbxb-56, hst-3.1, nhr-154, W04A8.4, mes-1, M01H9.5, lron-11, B0228.1, sssh-1, par-3, Y52B11A.20, cepr-104.2, clp-10, spp-24, hmr-1, scly-1, fbxb-7, clc-5, W08A12.3, ceh-30,
pac-1, C34C12.6, gcy-22, msa-1, clc-8, F52C9.5, F07C6.4, F13A2.10, W03G11.4, R09A8.5, R11G1.2, ugt-50, aff-1, crb-1, ZK512.1, ncx-3, meg-4, unc-129, ptr-22, ndg-4, R05D3.9, unc-39, T23F11.4, kup-1, C29E4.15,
F21G4.1, ugt-59, spr-1, F56C4.1, wrk-1, gpx-5, glam-5, dpy-10, T07A5.1, set-20, hbl-1, srlf-31, mua-3, Y50E8A.1, nhr-23, zig-8, fhod-1, mab-20, dhs-27, F49F1.7, ral-1, C05B5.4, F53A10.2

Further genes annotated to more specific terms (169):
aagr-4, abch-1, abcx-1, abu-12, abu-13, acn-1, acs-3, agmo-1, atf-2, atf-8, B0393.5, B0403.5, bus-10, bus-24, C01B10.11, C06G1.1, C07E3.10, C08G9.2, C11H1.5, C11H1.9, C15F1.2, C16B8.2, C18D11.1, C26B9.3, C30G12.4,
C35A11.2, C36B7.5, C49H3.16, C52G5.2, che-14, col-105, col-109, col-111, col-113, col-14, col-154, col-173, col-174, col-177, col-186, col-33, col-34, col-48, col-61, col-68, col-69, col-89, col-97, cpg-22, cpg-23,
cpn-2, cuti-1, cutl-17, cutl-4, cutl-8, daf-6, dbd-14, dbd-15, dbd-5, dbd-7, dbd-8, dbd-9, dex-1, dhs-16, dhs-5, dpy-13, dpy-31, dyf-4, eat-20, elf-1, F01D5.6, F10D11.6, F18E9.4, F32D8.7, F33A8.7,
F33D4.6, F36H1.11, F39D8.3, F44E2.4, F46G11.2, F56B3.2, F56D3.1, F57G12.2, F58E6.13, fshr-1, grd-12, grd-16, grh-1, grl-12, grl-18, H03E18.1, H10E21.4, hhat-1, hpo-36, jud-4, K02G10.15, K03H9.3, let-4, let-653, lgc-21,
lgc-27, lipl-6, lips-3, lips-7, lips-9, lon-8, lpr-1, lpr-4, lpr-5, ltd-1, M03E7.2, M03F4.6, mab-7, mam-5, mam-8, mboa-1, mlt-8, mlt-9, mltn-13, nas-13, nas-7, noah-2, oac-46, paqr-3, pqn-35,
ptr-1, ptr-10, ptr-16, ptr-17, ptr-18, ptr-2, ptr-4, pugs-4, qua-1, R02E4.3, R05G9R.1, R07E5.4, R08A2.5, R102.11, ram-5, sem-2, spp-13, sqt-3, sru-27, suro-1, T06D8.10, T13C2.2, T16G1.2, T17H7.7, T19A5.3,
T19B10.2, txdc-12.1, W02F12.8, W06A11.1, W09G12.10, wrt-6, Y105E8A.13, Y18H1A.9, Y32G9B.1, Y45F10D.14, Y46G5A.29, Y48G8AL.12, Y48G8AL.16, Y53F4B.27, Y54F10AM.6, Y71G12B.25, ZK154.1, ZK84.1, ztf-6
